# detection of biotic stimulus

Organism: Macaca mulatta
Source: Gene Ontology annotations
Aspect: biological process
Evidence codes: IEA electronic annotation; ISS sequence or structural similarity

The series of events in which a biotic stimulus, one caused or produced by a living organism, is received and converted into a molecular signal.

Genes annotated directly (1):
- NLRP3 (NLR family pyrin domain containing 3): involved in, IEA; ISS

Further genes annotated to more specific terms (27):
NR4A1, SMO, TLR9, CRTAM, PGLYRP3, NLRC4, NOD1, LATS2, SCARB1, LY96, SSC5D, FAP, NOD2, STK3, NAIP, PGLYRP4, ATF2, PAK1, CLEC7A, TREM2, CLEC6A, TLR4, drb1, PGLYRP1, PGLYRP2,
LBP, CDHR2

Identifier: GO:0009595
Parent terms: is a response to biotic stimulus; is a detection of stimulus
Child terms with annotated genes: detection of tumor cell (1); detection of cell density (7); detection of external biotic stimulus (19)
